Relations of Homo sapiens MIR188 in curated interaction databases, through Pathway Commons

MIR188 interacts with AGO2 (BioGRID) [PMID 31233752].